Mental retardation unusual facies
Homo sapiens, Enrichr library Rare Diseases GeneRIF ARCHS4 Predictions

Set type: genes associated with a disease
Resource: https://www.ncbi.nlm.nih.gov/gene/about-generif

Genes (200):
ACSL3, ACSL4, ACTR2, AGTPBP1, AHSG, AKNA, AP1G1, APOB, APOH, ARHGAP45, ARHGEF1, ASGR2, ASXL1, ASXL2, ATF6, ATM, ATP11B, ATRN, BAZ2A, BICRAL, BIRC6, BLTP1, BOD1L1, BPIFB2, CAND1,
CARD11, CD6, CDKN1B, CEMIP2, CHD3, CHST15, CNOT1, CPD, CPSF7, CREBBP, CTB-133G6.1, CUL3, CYLD, CYTH1, DCK, DDX17, DGKD, DHRS2, DIAPH1, DICER1, DIP2B, DNAJC13, DOCK11, DOCK8, EHBP1,
EIF4G2, EML4, EPC2, ERBIN, ETS1, F5, FCHSD2, FMNL1, GIMAP1-GIMAP5, GMIP, GOLGA8B, GPC3, GRK2, GSPT1, GVINP1, HECA, HECTD1, HERC1, HIVEP2, HLF, HMGB1P38, IGF2R, IGFBP1, IKZF1, IL4R,
INPP4A, ITIH2, ITPR2, ITSN2, JAK1, KAT6A, KDM2A, KDM5D, KDM7A, KHNYN, KIF21B, KLF13, LSM14A, MAP3K2, MAP4K4, MARF1, MATN3, MBNL3, MED13, MLLT6, MSL1, MYCBP2, NDUFB7, NFAT5, NIN,
NIPBL, NKTR, NLRC5, NLRP1, NT5C2, OGA, OGT, OSBPL8, PABPC1, PBX2, PCNX1, PCYT1A, PHF21A, PHKA2, PIK3CD, PLCG1, PPP4R3A, PPP4R3B, PSD4, PTAR1, PTPN4, QSOX2, RALGAPB, RASA3, RASGRP2,
RBL2, RBM33, RC3H2, RELN, RFX7, RIC1, RIPOR2, RNF169, RNF213, ROCK2, RP1-228H13.2, RP11-1O7.1, RP11-316K19.3, RP11-329N22.2, RP11-337A23.5, RP11-384B12.2, RP11-488L18.4, RP11-587D21.1, RPS4XP3, SCAF8, SERPIND1, SETD1B, SETD2, SF1, SF3B1,
SLC12A6, SMAP2, SMARCA1, SMCHD1, SMCR8, SMG1, SORL1, SOS1, SOS2, SP1, SPG11, SPOPL, SRRM2, SSH2, STAT5B, STAT6, STK4, STRN, SUN2, TAB2, TAB3, TASOR2, TCF20, TCF7, TF,
TGOLN2, TMC8, TMED8, TMEM181, TPT1P11, TPT1P3, TRAPPC10, TRIP12, TTL, UBE2H, UBR4, UBR5, UGGT1, USP24, USP34, USP7, UTRN, WAPL, WDR26, WDR82, WDR91, WNK1, XPO6, YLPM1, ZC3H11A
